# MEND syndrome

Organism: Homo sapiens
Source: Rat Genome Database disease ontology annotations
Evidence codes: IAGP association of genotype and phenotype

A lipid metabolism disorder characterized by a defect in sterol biosynthesis that results in variable features including intellectual disability, short stature, scoliosis, digital abnormalities, cataracts, and dermatologic abnormalities that has material basis in hemizygous mutation in EBP on chromosome Xp11.23.

Genes annotated directly (1):
- EBP (EBP cholestenol delta-isomerase): IAGP from ClinVar; IAGP from OMIM; IAGP from ClinVar PMID:18414213; 2 more

Identifier: DOID:0111865
Synonyms: EBP-related condition; male EBP disorder with neurological defects; male EBP disorder with neurologic defects; MEND
Parent terms: is a X-linked recessive disease; is a intellectual disability; is a steroid inherited metabolic disorder; is a syndrome; is a lipid metabolism disorder
